Organism: Gallus gallus
Source: Gene Ontology annotations
Aspect: molecular function
Evidence codes: IEA electronic annotation

Genes annotated directly (1):
- MBD4 (methyl-CpG binding domain 4, DNA glycosylase): enables, IEA

Further genes annotated to more specific terms (1):
- TDG (thymine DNA glycosylase)

GO term: pyrimidine-specific mismatch base pair DNA N-glycosylase activity
Catalysis of the removal of mismatched pyrimidine bases in DNA. Enzymes with this activity recognize and remove pyrimidines present in mismatches by cleaving the N-C1' glycosidic bond between the target damaged DNA base and the deoxyribose sugar. The reaction releases a free base and leaves an apyrimidinic (AP) site.
Identifier: GO:0008263
Synonyms: G/T-mismatch-specific thymine-DNA glycosylase activity
Parent terms: is a mismatch base pair DNA N-glycosylase activity
Child terms with annotated genes: G/T mismatch-specific thymine-DNA glycosylase activity (1)
